Foamy urine
Homo sapiens, Human Phenotype Ontology gene annotations

Urine has an increased amount of frothy fine bubbles.

Identifier: HP:0031504
Synonyms: Frothy urine
Parent terms: is a Abnormal macroscopic urine appearance

Genes with this phenotype in their diseases (34):
- ARHGDIA (Rho GDP dissociation inhibitor alpha): Hereditary steroid-resistant nephrotic syndrome (ORPHA:656, occasional)
- ARHGAP24 (Rho GTPase activating protein 24): Hereditary steroid-resistant nephrotic syndrome (ORPHA:656, occasional)
- NUP93 (nucleoporin 93): Hereditary steroid-resistant nephrotic syndrome (ORPHA:656, occasional)
- APOL1 (apolipoprotein L1): Hereditary steroid-resistant nephrotic syndrome (ORPHA:656, occasional)
- NPHS2 (NPHS2 stomatin family member, podocin): Hereditary steroid-resistant nephrotic syndrome (ORPHA:656, occasional)
- DAAM2 (dishevelled associated activator of morphogenesis 2): Hereditary steroid-resistant nephrotic syndrome (ORPHA:656, occasional)
- NUP37 (nucleoporin 37): Hereditary steroid-resistant nephrotic syndrome (ORPHA:656, occasional)
- CD2AP (CD2 associated protein): Hereditary steroid-resistant nephrotic syndrome (ORPHA:656, occasional)
- AVIL (advillin): Hereditary steroid-resistant nephrotic syndrome (ORPHA:656, occasional)
- KANK2 (KN motif and ankyrin repeat domains 2): Hereditary steroid-resistant nephrotic syndrome (ORPHA:656, occasional)
- COQ8B (coenzyme Q8B): Hereditary steroid-resistant nephrotic syndrome (ORPHA:656, occasional)
- NUP160 (nucleoporin 160): Hereditary steroid-resistant nephrotic syndrome (ORPHA:656, occasional)
- NUP107 (nucleoporin 107): Hereditary steroid-resistant nephrotic syndrome (ORPHA:656, occasional)
- NUP85 (nucleoporin 85): Hereditary steroid-resistant nephrotic syndrome (ORPHA:656, occasional)
- COL4A3 (collagen type IV alpha 3 chain): Hereditary steroid-resistant nephrotic syndrome (ORPHA:656, occasional)
- LAMA5 (laminin subunit alpha 5): Hereditary steroid-resistant nephrotic syndrome (ORPHA:656, occasional)
- MYO1E (myosin IE): Hereditary steroid-resistant nephrotic syndrome (ORPHA:656, occasional)
- WT1 (WT1 transcription factor): Hereditary steroid-resistant nephrotic syndrome (ORPHA:656, occasional)
- TBC1D8B (TBC1 domain family member 8B): Hereditary steroid-resistant nephrotic syndrome (ORPHA:656, occasional)
- INF2 (inverted formin 2): Hereditary steroid-resistant nephrotic syndrome (ORPHA:656, occasional)
- ANLN (anillin, actin binding protein): Hereditary steroid-resistant nephrotic syndrome (ORPHA:656, occasional)
- GAPVD1 (GTPase activating protein and VPS9 domains 1): Hereditary steroid-resistant nephrotic syndrome (ORPHA:656, occasional)
- MAGI2 (membrane associated guanylate kinase, WW and PDZ domain containing 2): Hereditary steroid-resistant nephrotic syndrome (ORPHA:656, occasional)
- CRB2 (crumbs cell polarity complex component 2): Hereditary steroid-resistant nephrotic syndrome (ORPHA:656, occasional)
- ANKFY1 (ankyrin repeat and FYVE domain containing 1): Hereditary steroid-resistant nephrotic syndrome (ORPHA:656, occasional)
- TRPC6 (transient receptor potential cation channel subfamily C member 6): Hereditary steroid-resistant nephrotic syndrome (ORPHA:656, occasional)
- PLCE1 (phospholipase C epsilon 1): Hereditary steroid-resistant nephrotic syndrome (ORPHA:656, occasional)
- ACTN4 (actinin alpha 4): Hereditary steroid-resistant nephrotic syndrome (ORPHA:656, occasional)
- NPHS1 (NPHS1 adhesion molecule, nephrin): Hereditary steroid-resistant nephrotic syndrome (ORPHA:656, occasional)
- NUP205 (nucleoporin 205): Hereditary steroid-resistant nephrotic syndrome (ORPHA:656, occasional)
- PAX2 (paired box 2): Hereditary steroid-resistant nephrotic syndrome (ORPHA:656, occasional)
- EMP2 (epithelial membrane protein 2): Hereditary steroid-resistant nephrotic syndrome (ORPHA:656, occasional)
- NUP133 (nucleoporin 133): Hereditary steroid-resistant nephrotic syndrome (ORPHA:656, occasional)
- PTPRO (protein tyrosine phosphatase receptor type O): Hereditary steroid-resistant nephrotic syndrome (ORPHA:656, occasional)
